MBNL2 (muscleblind like splicing regulator 2)
Homo sapiens, ChEA3 tissue library, fibroblast

Content: genes co-expressed with the factor in samples of this tissue

Co-expressed genes (300):
RNF19A, MTCYBP2, RP11-241J12.1, RP13-483F6.2, RP11-182J1.11, TREML3P, SLC9A6, TMEM89, ZNF528, RP11-177A2.5, ST13P4, SGMS2, CYCSP10, PIGFP2, ZNF239, VN1R82P, AC008834.2, ZNF667, RP13-150K15.1, ATP10D, RP11-757C15.4, MAML2, LMO7, GLS, TRBV26OR9-2,
TAPT1, RP11-224O19.5, MAN1A2, CALD1, CTBP2P1, MBNL1, SLC7A11, AP000769.1, RP11-529G21.3, ZSCAN26, BGLAP, RP11-94P14.1, BMPR2, WDR4, NIT1, ELL2, CERT1, EVI5, NEK7, PRKCA, PPP1R12BP2, WDFY1, SLK, SLC38A2, WASHC4,
ZMAT3, BOLA3P3, ALDH1L2, AP4E1, PEAK1, RNF217, FNDC3B, PAPSS2, CRIM1, PKD2, DAB2, SEPTIN11, OXTR, CDIN1, EEF1B2P3, TTC3, PDE1C, DCBLD1, NFAT5, COX7CP1, GPR183, HEATR5A, NRSN2, SLC8A1, TEAD1,
CDC42BPA, DUSP2, SETX, CCSER2, SEC31A, FBN1, CNST, DOCK7, COBLL1, ARHGAP5, WWTR1, TXNRD1, LRRC37BP1, DST, STXBP3, USP47, GOLM2, DLC1, HIPK3, ANKRD50, SLFN5, ERBIN, TRIP11, DNAJB4, SCAF11,
VPS13A, EOGT, CPEB2, ZC3H11A, GRAMD2B, EID3, CCDC85A, SNX25, MCU, PDLIM5, RAPH1, ITGAV, TANC1, C5orf24, PARVA, PLSCR4, CTD-2576D5.2, MKX, GOPC, CDK6, BMPR1A, EPS8, LPCAT2, MSRB3, SCN9A,
SEL1L, NPIPA5, AHR, EPG5, NAV3, NAP1L4P1, AAK1, PALS1, KITLG, MAP3K2, CDH2, PRSS12, DUSP18, DMD, DDR2, SEC24D, IL6ST, HECW2, FER, NCOA3, ERMP1, FRMD6, ZBED6, FMN2, PJA2,
PTPRM, RP11-12K11.1, GOLGB1, NF1, SH3RF1, GPX8, JAK1, AKAP9, HEG1, YIPF5, CLIP4, AC092651.1, MUSK, PRKACB, FBLIM1, SHOC2, TAB3, STK38, SYCP1, PRDM2, SPOCK1, SHC4, SLC36A1, CDYL2, TMEM167B,
ERCC6, CDH11, MON2, RP11-460E7.8, FUT4, RPL21P44, SETD7, MYO1B, DOCK10, ITPRIPL2, AC107081.1, ARHGAP6, CLOCK, RP11-102M11.1, ASAP2, ARHGAP21, RGL1, WASL, SIPA1L1, UBE2CP1, ADAMTS1, DDAH1, LPGAT1, PLEKHA2, GNG12,
TPM1, ROCK1, SDHAP1, DOCK5, ANKIB1, RNF6, MYOF, EEA1, SLC16A7, ZNF621, AC004824.1, AC004824.2, PLAGL1, NR3C1, IBTK, EXT1, AKAP11, DNM1P34, TCAF1, TRAPPC13, WDR26, ANKRD12, ZNF106, ALCAM, NUAK1,
SOS1, PALLD, BET1L, ARL13A, UGGT2, FERMT2, CTB-159G17.4, CHD9, RP11-56H16.1, LNPEP, CPEB4, DDX50P1, ASH1L, SEC24B, AC007347.1, KLF7, VPS13B, TMF1, NDFIP2, SLC16A5, RNF103, XRN1, ENTPD7, UBR3, RPL21P32,
RPS12P31, CACNA2D1, FBXL5, TRAM1, FHIP2A, KLHL5, PIK3CA, LOX, ANGPT1, AKAP6, AP001052.1, TXNP6, AMIGO2, SOS2, DSEL, MARF1, GRIK2, SPTY2D1, TMX3, TXNRD3, ENDOD1, SYNE1, SLC30A1, EFR3A, LIMA1,
RAD17P2, TANC2, GFPT1, RPL23AP73, FLRT2, HPS5, FCHO2, SULF1, NAV1, TLE4, AFF3, DIO2, TGM5, SECISBP2L, ACBD3, HAUS1P2, GALNT10, FRS2, ATP11B, ATXN1, FAT1, DPRXP3, TTC14, SERINC1, VCAN
